Organism: Macaca mulatta
Source: Gene Ontology annotations
Aspect: biological process
Evidence codes: IBA biological aspect of ancestor; IEA electronic annotation

Genes annotated directly (2):
- FBXW7 (F-box and WD repeat domain containing 7): involved in, IBA; IEA
- MCL1 (MCL1 apoptosis regulator, BCL2 family member): involved in, IEA

GO term: positive regulation of oxidative stress-induced neuron intrinsic apoptotic signaling pathway
Any process that activates or increases the frequency, rate or extent of oxidative stress-induced neuron intrinsic apoptotic signaling pathway.
Identifier: GO:1903378
Synonyms: positive regulation of neuron intrinsic apoptotic signaling pathway in response to oxidative stress; up regulation of neuron intrinsic apoptotic signaling pathway in response to oxidative stress; up-regulation of neuron intrinsic apoptotic signaling pathway in response to oxidative stress; upregulation of neuron intrinsic apoptotic signaling pathway in response to oxidative stress
Parent terms: is a positive regulation of neuron apoptotic process; is a positive regulation of oxidative stress-induced intrinsic apoptotic signaling pathway; is a regulation of oxidative stress-induced neuron intrinsic apoptotic signaling pathway
Regulates: positively regulates neuron intrinsic apoptotic signaling pathway in response to oxidative stress
